Organism: Caenorhabditis elegans
Source: Gene Ontology annotations
Aspect: biological process
Evidence codes: IEA electronic annotation; IMP mutant phenotype

Genes annotated directly (8):
- oig-1 (Immunoglobulin domain-containing protein oig-1): involved in, IMP (occurs in DD neuron) PMID:26387713
- dhc-1 (Dynein heavy chain, cytoplasmic): involved in, IMP (part of larval development; results in maturation of DD neuron) PMID:21609829
- unc-104 (Kinesin-like protein unc-104): involved in, IMP (part of larval development; results in maturation of DD neuron) PMID:21609829
- irx-1 (Putative iroquois-class homeodomain protein irx-1): involved in, IMP (occurs in VD neuron; occurs in GABAergic neuron; occurs in DD neuron; occurs in GABAergic neuron) PMID:22031882; IMP PMID:26387713; IMP (occurs in GABAergic neuron; occurs in presynapse) PMID:34045310
- unc-8 (Degenerin unc-8): involved in, IMP (occurs in GABAergic neuron; occurs in presynapse) PMID:34045310
- egl-19 (Voltage-dependent L-type calcium channel subunit alpha): involved in, IEA
- unc-55 (Nuclear hormone receptor unc-55): involved in, IMP (occurs in VD neuron; occurs in GABAergic neuron) PMID:22031882; IMP PMID:26387713
- unc-2 (Voltage-dependent calcium channel type A subunit alpha-1): involved in, IEA

GO term: neuron remodeling
The developmentally regulated remodeling of neuronal projections such as pruning to eliminate the extra dendrites and axons projections set up in early stages of nervous system development.
Identifier: GO:0016322
Synonyms: neuron remodelling; neuronal remodeling
Parent terms: is a neuron maturation
